fluoride transmembrane transport
Gallus gallus, Gene Ontology annotations

The process in which fluoride is transported across a membrane.

Identifier: GO:1903424
Synonyms: fluoride membrane transport; transmembrane fluoride transport
Parent terms: is a inorganic anion transport; is a monoatomic anion transmembrane transport
Aspect: biological process
Evidence codes: IEA electronic annotation

Genes annotated directly (1):
- MFSD8 (major facilitator superfamily domain containing 8): involved in, IEA
